DMRTA1 (DMRT like family A1)
Homo sapiens, ChEA3 tissue library, cervix

Content: genes co-expressed with the factor in samples of this tissue

Co-expressed genes (300):
MBLAC2, RP11-564D11.3, NUP62CL, PMCH, ZBTB14, RFC3, DIMT1, ZNF607, ZNF112, ITGA2, CUZD1, PLPP6, UBA5, ZNF41, C10orf88, SMYD2, KIF21A, ASPH, ETAA1, ARSJ, B3GLCT, TADA1, SPIN2B, TOPBP1, DCLRE1A,
FAM199X, LRRC46, CRYZP1, CAST, NTAN1P2, MTFR1, WWP1, RDH14, POT1, E2F7, POC5, TMX2P1, VANGL1, SLC35G1, SMARCAD1, TMEM65, SACS, GPAM, PPP1R3D, UGT8, PDIK1L, PSIP1, GNAI1, ZNF367, DUT,
GNPDA2, BUB3, RICTOR, ENDOD1, HAUS6, MACIR, PRKAB2, PLK4, ASTE1, PLEKHA8P1, TAF5, LMBRD2, RTTN, DUS4L, DPY19L1, URI1, BBS12, NPM1P9, PPAT, CHIC1, ZNF180, DCAF12, TRUB1, ASCC3, CAMSAP2,
PTPDC1, ASB7, AGGF1, PDK4, TTK, AGPAT5, DHX32, CENPH, RNF145, GGH, CIP2A, RP11-490K7.4, FAM24B, RIMKLBP2, RAD54B, ARL5A, AMACR, ZFP91, OPA1, ZNF770, BRS3, INTS13, GPD2, RP11-210N13.1, MTREX,
BBS10, CCDC43, TOP2A, CCDC87, RP11-192M23.1, CAAP1, RDX, RCBTB2P1, DHX15, RP11-474L23.3, RFX7, AADACP1, RAB3GAP2, SLC25A12, FAF2, DDIAS, NIPA1, ANO6, ATG16L1, BIVM-ERCC5, SLK, MET, ADAM9, FEM1B, BMAL1,
NMU, METAP1, SMC2, TMEM243, FBXO28, C7orf25, ZBTB41, DSTNP1, ARPP19, HMG20A, ZBTB33, DCLRE1B, SLC25A46, ATP11C, TENT5A, EPB41L4B, DORIP1, GPSM2, POGLUT2, LGR4, EEF1A1P30, KIF20B, DSCC1, OSBPL9, JPH1,
PRRC1, PARPBP, SOCS4, HLTF, BPNT2, LRIG3, PRRG1, AGPS, NUDT12, SLC9A6, CD46, SKIC3, CDK1, LMBR1, USP24, RP1-121G13.3, IPO11, POLE2, P4HA1, RHOT1, AVEN, ERLIN1, PHOSPHO2, TMEM245, ENTPD7,
ENOX1, PALMD, UHMK1, LYPD6, MTCO1P1, RLIG1, MYBL1, FBXO5, PDCD2, VWDE, HSP90B2P, ICE1, VN1R81P, WDCP, EDEM3, RAD51AP1, ITPRID2, NCBP2, ECPAS, PLAA, GMPS, CAND1, PHF14, TAS2R20, NCBP1,
VMA21, OTUD6B, AUH, PHF3, HS2ST1, GLRB, RFXAP, TARBP1, DDX1, PYURF, CEP170P1, MTMR2, SLC39A10, SPATA7, ALKBH8, STBD1, TSPAN3, TOMM70, KNL1, USP1, ZNF443, OSBPL3, SLC10A7, MED23, UTP18,
FAM47E-STBD1, TXNRD3, IPO8, PRIMPOL, ZBTB34, RYK, ANLN, ZC3HAV1L, THAP10, VCF1, DPY19L2P4, PLEKHA8, PGRMC2, ZNF510, CDC16, ANXA10, TM9SF2, ATP2C1, C4orf46, NUP205, HMGN1, SLC6A15, AC011290.5, SNX13, USP47,
C5orf15, TXNDC16, HOOK1, RGPD3, XPO4, NUP133, TGFBI, ERMP1, RAD21, SLBP, ELP1, CLDN12, ZNF148, MCMBP, LTN1, ZKSCAN4, BUB1B, CNTF, NUF2, LIN9, TFDP1, ZHX1, PEX7, AC013264.1, MMGT1,
COX11, AGFG1, CSNK1G3, FBXO45, HECTD2, UHRF2, ASPM, PRDM6, POLR3B, SERPINI1, ZW10, GAREM1, STARD7, RBM12, NFXL1, HSP90B1, DSG2, KIF2A, CCNE2, ZWILCH, SLC1A1, FANCM, ARHGAP42, SNX12, PGBD1
